Organism: Canis lupus familiaris
Source: Gene Ontology annotations
Aspect: biological process
Evidence codes: IEA electronic annotation

Genes annotated directly (3):
- QKI (QKI, KH domain containing RNA binding): involved in, IEA
- STAU1 (staufen double-stranded RNA binding protein 1): involved in, IEA
- STAU2 (staufen double-stranded RNA binding protein 2): involved in, IEA

Further genes annotated to more specific terms (1):
ZNF385A

GO term: intracellular mRNA localization
Any process in which mRNA is transported to, or maintained in, a specific location within the cell.
Identifier: GO:0008298
Synonyms: establishment and maintenance of intracellular RNA localization; intracellular mRNA localisation; mRNA localization, intracellular
Parent terms: is a RNA localization
Child terms with annotated genes: mRNA localization resulting in post-transcriptional regulation of gene expression (1)
